Organism: Rattus norvegicus
Source: Rat Genome Database disease ontology annotations
Evidence codes: ISO sequence orthology; ISS sequence or structural similarity

Genes annotated directly (10):
- Ercc1 (ERCC excision repair 1, endonuclease non-catalytic subunit): ISO from ClinVar PMID:23623389
- Ercc2 (ERCC excision repair 2, TFIIH core complex helicase subunit): ISO PMID:16904611
- Ercc3 (ERCC excision repair 3, TFIIH core complex helicase subunit): ISO from ClinVar PMID:16199547; ISO PMID:19114557
- Ercc4 (ERCC excision repair 4, endonuclease catalytic subunit): ISO from ClinVar PMID:15159313; ISO from ClinVar PMID:16199547
- Ercc5 (ERCC excision repair 5, endonuclease): ISO PMID:15082767
- Ercc6 (ERCC excision repair 6, chromatin remodeling factor): ISO from CTD PMID:10739753; ISO from ClinVar PMID:18414213; ISO PMID:18446857; 3 more
- Ercc8 (ERCC excision repair 8, CSA ubiquitin ligase complex subunit): ISO from ClinVar PMID:14661080; ISO PMID:19894250; ISO PMID:21108394; 3 more
- Ghr (growth hormone receptor): ISO PMID:17326724
- Igf1 (insulin-like growth factor 1): ISO PMID:17326724
- Xpa (XPA, DNA damage recognition and repair factor): ISO PMID:19114557

Further genes annotated to more specific terms (1):
- Ercc6<em1Cgen>

Disease: Cockayne syndrome
A syndrome that is characterized by an abnormally small head size (microcephaly), a failure to gain weight and grow at the expected rate (failure to thrive) leading to very short stature, and delayed development.
Identifier: DOID:2962
Synonyms: Cockayne's syndrome; Dwarfism-Retinal Atrophy-Deafness Syndrome; Neill-Dingwall syndrome; Progeria Like Syndrome; Progeria-Like Syndromes; progeroid nanism
Parent terms: is a autosomal recessive disease; is a syndrome; is a Nervous System Heredodegenerative Disorders; is a Multiple Abnormalities; is a Dwarfism
Child terms with annotated genes: XFE progeroid syndrome (2); Cockayne syndrome A (1); Cockayne syndrome B (2); cerebrooculofacioskeletal syndrome (4)
